Organism: Mus musculus
Source: miEAA, miRWalk GO mature

microRNAs (3):
- mmu-miR-17-5p
- mmu-miR-541-5p
- mmu-miR-9-5p

microRNA set: GO0033690 positive regulation of osteoblast proliferation
